GO term: cellular response to camptothecin
Species: Bos taurus
Database: Gene Ontology annotations
Description: Any process that results in a change in state or activity of a cell (in terms of movement, secretion, enzyme production, gene expression, etc.) as a result of a camptothecin stimulus.
Identifier: GO:0072757
Synonyms: cellular response to CPT
Parent terms: is a cellular response to alkaloid; is a cellular response to alcohol; is a response to camptothecin
Aspect: biological process
Evidence codes: IEA electronic annotation; ISS sequence or structural similarity

Genes annotated directly (2):
- BLM (BLM RecQ like helicase): involved in, IEA
- RAD51 (RAD51 recombinase): involved in, ISS; IEA
